Gene set: MP_INCREASED_BONE_STRENGTH
Species: Mus musculus
Database: MSigDB 2026.2.Mm, Mammalian Phenotype Ontology
Description: increased ability of bone to endure the application of force without yielding or breaking
Exact source: MP:0004149

Members (15):
- Mir188 (microRNA 188)
- Rab33b (RAB33B, member RAS oncogene family)
- Cd14 (CD14 antigen)
- Spns2 (SPNS lysolipid transporter 2, sphingosine-1-phosphate)
- Esr2 (estrogen receptor 2 (beta))
- Ccr2 (C-C motif chemokine receptor 2)
- Frzb (frizzled-related protein)
- Sost (sclerostin)
- Cav1 (caveolin 1, caveolae protein)
- Adipoq (adiponectin, C1Q and collagen domain containing)
- Gt(ROSA)26Sor (gene trap ROSA 26, Philippe Soriano)
- Lrp4 (low density lipoprotein receptor-related protein 4)
- Ager (advanced glycosylation end product-specific receptor)
- Tlr4 (toll-like receptor 4)
- Notum (notum palmitoleoyl-protein carboxylesterase)
